Organism: Caenorhabditis elegans
Source: WormBase phenotype annotations

Genes whose perturbation gives this phenotype (2):
- F47F6.11 (ncRNA): (allele) WBPaper00035402
- lin-42 (PAS domain-containing protein;Period protein homolog lin-42): (allele) WBPaper00035402

Phenotype: circadian rhythm behavior variant
Animals exhibit variations in the actions or reactions that recur with a periodicity associated with light/dark cycles, compared to control.
Identifier: WBPhenotype:0001712
Parent terms: is a rhythmic behavior variant
